resistance to mercury
Schizosaccharomyces pombe, PomBase single-locus phenotype annotations

An increased chemical resistance phenotype observed in the vegetative growth phase of the life cycle in which cells grow in the presence of a higher concentration of mercury ions than normal.

Identifier: FYPO:0001516
Synonyms: resistance to mercury during vegetative growth; resistance to mercury ion; resistance to mercury ions; resistant to mercury
Parent terms: is a increased resistance to chemical during vegetative growth

Genes whose perturbation gives this phenotype (7):
- txl1 (thioredoxin-1-like protein Txl1): txl1+ (wild_type, Overexpression, cell growth assay) PMID:17668038
- gst1 (glutathione S-transferase Gst1): gst1+ (wild_type, Overexpression, cell growth assay) PMID:11513961
- gst3 (glutathione S-transferase Gst3): gst3+ (wild_type, Overexpression, cell growth assay) PMID:12151111
- gsa1 (glutathione synthetase large and small subunit Gsa1): gsa1+ (wild_type, Overexpression, cell growth assay) PMID:12787490
- trr1 (thioredoxin reductase Trr1): trr1+ (wild_type, Overexpression, cell growth assay) PMID:15135546
- ggt2 (gamma-glutamyltranspeptidase Ggt2): ggt2+ (wild_type, Overexpression, cell growth assay) PMID:15920625
- ggt1 (gamma-glutamyltranspeptidase Ggt1): ggt1+ (wild_type, Overexpression, cell growth assay) PMID:15052323
